metanephric renal vesicle morphogenesis
Homo sapiens, Gene Ontology annotations

The process in which the anatomical structures of the metanephric renal vesicle are generated and organized. The renal vesicle is the primordial structure of the metanephric nephron epithelium, and is formed by the condensation of mesenchymal cells.

Identifier: GO:0072283
Parent terms: is a renal vesicle morphogenesis; part of metanephric nephron morphogenesis
Child terms with annotated genes: mesenchymal to epithelial transition involved in metanephros morphogenesis (7); metanephric renal vesicle formation (3)
Aspect: biological process
Evidence codes: IEA electronic annotation

Genes annotated directly (1):
- LHX1 (LIM homeobox 1): involved in, IEA

Further genes annotated to more specific terms (8):
- GDNF (glial cell derived neurotrophic factor)
- GREM1 (gremlin 1, DAN family BMP antagonist)
- KIF26B (kinesin family member 26B)
- PAX2 (paired box 2)
- PAX8 (paired box 8)
- SALL1 (spalt like transcription factor 1)
- SIX2 (SIX homeobox 2)
- SMO (smoothened, frizzled class receptor)
